Organism: Homo sapiens
Source: Harmonizome dataset Pathway Commons Protein-Protein Interactions
Set type: interacting protein
Association: protein-protein associations from low-throughput or high-throughput protein-protein interaction data
Measurement: association by data aggregation

Genes (2):
- ONECUT1 (one cut homeobox 1)
- HNF1A (HNF1 homeobox A)

Gene set: KRTAP1-1
keratin associated protein 1-1. This protein is a member of the keratin-associated protein (KAP) family. The KAP proteins form a matrix of keratin intermediate filaments which contribute to the structure of hair fibers. KAP family members appear to have unique, family-specific amino- and carboxyl-terminal regions and are subdivided into three multi-gene families according to amino acid composition: the high sulfur, the ultrahigh sulfur, and the high tyrosine/glycine KAPs. This protein is a member of the high sulfur KAP family and the gene is localized to a cluster of KAPs at 17q12-q21. [provided by RefSeq, Jul 2008] (NCBI Entrez Gene Database, 81851)
Link: http://www.ncbi.nlm.nih.gov/gene/81851
